# ser-473

Organism: Homo sapiens
Source: Harmonizome dataset Phosphosite Textmining Biological Term Annotations
Set type: biological term
Association: protein-biological term associations by occurrence of biological term in abstracts of publications describing phosphosite on protein
Measurement: association by text-mining

Genes (36):
AKT1, AKT2, AR, BAD, CHUK, DAB1, EIF2S1, EIF4EBP1, FOXO1, FOXO3, FOXO4, GSK3A, GSK3B, IRS1, JUN, MAPK1, MAPK3, MAPK8, MDM2, MTOR, NEFL, NFKBIA, NOS3, NPR1, NPR2,
PRKAA1, PRKCA, PRKCB, PRKCZ, PTEN, RICTOR, RPS6, RPS6KB1, SMAD2, STK11, TSC2
